Organism: Homo sapiens
Source: Enrichr library Rare Diseases GeneRIF Gene Lists
Set type: genes associated with a disease
Resource: https://www.ncbi.nlm.nih.gov/gene/about-generif

Genes (94):
PRSS2 PTEN LPA IL6 ATP1A3 U2AF2 ODAD2 BRCA2 MBL2 TUBB4A ADAMTS5 KCNN4 GLI2 GRN SYK CYBB COL11A1 TP53 WT1 GSTT1 DNAAF4 PRSS1 NLRP3 KRT7 PIGV
MYO5B VEGFA VEGFC DYT7 CYP1A1 CDKN2A GSTM1 F2R BRCA1 FGFR1 NACC1 GLI1 MDM2 VDR CAPN10 CPB2 PLA2G7 F13A1 DRC1 KL MTRR NTN1 IL13 MTHFR RIOK1
IL10 MELK MIR130A ANXA2 VTN MTR CCNO RPS6 ENTPD1 COL2A1 ACE CBS DHFR BAX FOXP3 SCN4A SERPINE1 MIR223 IL13RA2 ACE2 SAT1 KPNA1 TGFB1 CASP1 STAT1
DARS2 CYP2E1 MACC1 POLG CDKN1A ARID1A LTF CLCN5 STAT3 SP1 OLIG2 MAPT HDAC2 IKZF2 EGFR AQP1 CFH MASP2 CX3CL1

Set: Kohler disease
